# Spemann organizer formation (GO:0060061)

Organism: Mus musculus
Source: miEAA, GO Annotations indirect mature

microRNAs (12):
- mmu-miR-669f-3p
- mmu-miR-374b-5p
- mmu-miR-673-5p
- mmu-miR-98-5p
- mmu-miR-188-3p
- mmu-miR-344d-3p
- mmu-miR-344e-3p
- mmu-miR-19b-3p
- mmu-miR-146a-5p
- mmu-miR-148a-3p
- mmu-miR-369-3p
- mmu-miR-410-3p
